# increased osteoid volume

Organism: Mus musculus
Source: Mouse Genome Informatics, Mammalian Phenotype annotations of single-gene genotypes

increase in the amount of space occupied by newly formed organic bone matrix secreted by osteoblasts

Genes whose perturbation gives this phenotype (7):
- Ano6 (anoctamin 6): Ano6<tm1Avor>/Ano6<tm1Avor> PMID:22936354
- Dmp1 (dentin matrix protein 1): Dmp1<tm1Mis>/Dmp1<tm1Mis> PMID:18573980
- Dpp3 (dipeptidylpeptidase 3): Dpp3<tm1d(EUCOMM)Hmgu>/Dpp3<tm1d(EUCOMM)Hmgu> PMID:31295380
- Ifitm5 (interferon induced transmembrane protein 5): Ifitm5<tm1Pmof>/Ifitm5<tm1Pmof> PMID:28880886
- Islr (immunoglobulin superfamily containing leucine-rich repeat): Islr<tm1b(EUCOMM)Wtsi>/Islr<tm1b(EUCOMM)Wtsi> PMID:26924503
- Snx10 (sorting nexin 10): Snx10<tm1a(EUCOMM)Raba>/Snx10<tm1a(EUCOMM)Raba> PMID:25811986
- Vdr (vitamin D (1,25-dihydroxyvitamin D3) receptor): Vdr<tm2.1Ska>/Vdr<tm2.1Ska> PMID:23389957

Identifier: MP:0010926
Synonyms: increased prebone tissue volume
Parent terms: is a abnormal osteoid volume
